MP:0003056 abnormal hyoid bone morphology
Mus musculus, Enrichr library MGI Mammalian Phenotype 2017

Set type: genes associated with a phenotype

Genes (18):
Asxl1 Bmp7 Col2a1 Dlx6 Edn1 Ednra Eya1 Fgfrl1 Foxc1 Hoxa2 Hoxa3 Tbx1 Pds5b Rara Runx2 Satb2 Sox9 Zic3
